Phenotype: decreased duration of protein phosphorylation during cellular response to hydroxyurea
Species: Schizosaccharomyces pombe
Database: PomBase single-locus phenotype annotations
Description: A cellular process phenotype observed in the vegetative growth phase of the life cycle in which the duration of protein phosphorylation is shorter than normal during a cellular response to hydroxyurea. All phosphorylation may be affected, or only phosphorylation of specific proteins, or even specific sites within specific proteins.
Identifier: FYPO:0005093
Synonyms: decreased duration of protein phosphorylation during cellular response to HU; decreased duration of protein phosphorylation during cellular response to hydroxyurea during vegetative growth; reduced duration of protein phosphorylation during cellular response to hydroxyurea
Parent terms: is a abnormal protein modification during vegetative growth

Genes whose perturbation gives this phenotype (2):
- hsk1 (Dbf4(Dfp1)-dependent protein kinase Hsk1): hsk1-89 (amino_acid_mutation, Not assayed or wild type, Western blot assay) PMID:21099360
- pcf1 (histone H3-H4 chaperone, CAF assembly factor (CAF-1) complex subunit A Pcf1): pcf1delta (deletion, Western blot assay) PMID:24478943
